Organism: Homo sapiens
Source: miEAA, GO Annotations indirect mature

microRNAs (39):
hsa-miR-642b-5p hsa-miR-6072 hsa-miR-4755-5p hsa-miR-5196-3p hsa-miR-129-5p hsa-miR-670-3p hsa-miR-450a-5p hsa-miR-6734-3p hsa-miR-623 hsa-miR-4446-5p hsa-miR-454-5p hsa-miR-190b-5p hsa-miR-7110-3p hsa-miR-3667-3p hsa-miR-204-5p hsa-miR-92b-3p hsa-miR-190a-5p hsa-miR-6873-3p hsa-miR-211-5p hsa-miR-32-5p hsa-miR-4289 hsa-miR-6891-3p hsa-miR-6818-3p hsa-miR-3163 hsa-miR-660-3p
hsa-miR-6883-3p hsa-miR-92a-3p hsa-miR-4791 hsa-miR-4753-3p hsa-miR-7151-5p hsa-miR-130b-5p hsa-miR-3201 hsa-miR-21-5p hsa-miR-6817-3p hsa-miR-410-3p hsa-miR-5193 hsa-miR-98-5p hsa-miR-3124-3p hsa-miR-5088-3p

microRNA set: negative regulation of epithelium regeneration (GO:1905042)
